Organism: Homo sapiens
Source: Harmonizome dataset ENCODE Histone Modification Site Profiles (part 2 of 2)
Set type: histone modification site profile
Association: gene-histone modification site profile associations by modification of histone near gene in cell line
Measurement: histone DNA-binding by ChIP-seq

Genes, continued:
RPGR, RBAK, FOXM1, GSTT1, PTGES2, ASB16-AS1, SNORA2A, H2BC12, ZNF816-ZNF321P, MIR761, CCNYL1, TUT7, FZD4, ZSWIM3, NQO1, HOMER3, TFDP2, SLC49A4, EXO5, VEGFB, SCO2, DHRS12, GINM1, ZC3H8, SMIM20,
TRAPPC9, HSPB6, ZNF444, PRELID2, TP53, SLC25A46, SLC27A1, FCHSD1, MRPL54, ZNF578, ARMCX1, LIPT1, SRP68, ANKRD9, MIR3167, STAG3L2, ADRB2, TECPR1, FASTK, NAXE, PEBP1, RFNG, ZNF844, UBIAD1, SHMT1,
MMP17, EZH1, NOXA1, DNAJC19, ACTB, ZNF101, DNAJC9, LANCL1, PCED1A, LDOC1, C20orf96, SMC2, BLZF1, RSRC1, CIART, AMZ2, KIZ, TSPAN31, SNORD54, SNORD35B, MRPS18C, ADAT1, BRCA1, PMS2, PAQR4,
METTL2A, EXO1, CCDC82, PYCR1, SNORD74, ARFRP1, ZNF599, TIMM17A, FDPS, TRUB2, ERMAP, CHMP4A, ADRA1B, ADAMTS10, DENND10, PFAS, CEP89, P4HA3, CALM3, PLPBP, RNF32, RSAD1, SCAP, MT1X, ZNF567,
GPX7, FN3KRP, NPFF, MIR4738, UBQLN4, TRMT1L, ZNF181, PCYT2, CNPY4, C11ORF48, DRAM1, NR1D1, ALDOA, TRIM46, NAT14, FANCD2, ZNF354B, ZFHX2, UBC, SNORD2, SELENOW, STING1, MAP10, CDKN3, NSMF,
TIRAP, SLC2A12, EXTL1, ZNF319, ANKRA2, BAHCC1, TMEM208, SNORA72, TFB1M, FDXR, MIPEP, MIR4513, MIR4251, KALRN, NEMP2, IL1RAPL1, PSMC1, ZNF559-ZNF177, PRDX2, B3GALT5-AS1, SNORD27, LINC03124, CERS5, ARMCX6, TEX22,
ARMCX2, LRP5L, FAIM, PDIK1L, ZNF329, TMEM250, CROCCP3, ELP2, ETFDH, SNORA6, ZNF862, H2AC25, SIRT3, IFT27, RFT1, FZD8, MIR503, ZNF808, RNF31, TMEM50A, SEC61B, AGO4, CPSF4, RING1, IFT22,
TMSB4X, PARP14, MIR553, HLX, MIR937, WARS2, ARFIP2, INTS1, ARHGAP4, LYRM7, KIF1C, ENOX2, MMACHC, FIBP, ATP13A2, ZC3HAV1L, SNORD42B, NCBP3, ZNF48, PSEN2, TMEM25, KIF14, SCAI, BCAS3, LOC100294362,
LOC654342, CHST2, CD109, CCL2, LBX2, MICOS13, CFAP298, RASSF4, SAT1, BACE1, INPP5E, NAPRT, EXOSC7, MIR3687-1, LOC100133091, RNFT1, VPS45, PIF1, ZDHHC4, ACER2, SH3TC1, IL10RB, AFG1L, SF3B4, TBCD,
C5orf46, MFAP5, PRKAA2, AFMID, EHBP1L1, KDM7A, MIR106B, METTL27, TMEM214, MIR3180-5, KCTD18, NIPAL3, CFAP52, ANKZF1, ANXA3, ZNF284, HMG20B, PERP, MFAP1, B4GALT2, FAM110B, C18ORF21, BORCS5, DNAJC9-AS1, CSTPP1,
ZNF230, SLC38A7, SPAG7, DNAJB5, WASF1, ZNF724, ZNF440, LARP7, NBPF15, SNORD4A, LACTB2, MAP2K5, RNF113A, ELAC1, DUSP3, SMG5, SCCPDH, ZNF764, OPA3, KAZALD1, FAAP24, SNORD76, KICS2, SNRPD2, PRICKLE4,
RABEPK, CC2D1B, CAPNS1, MRPL23, BET1L, TRIQK, TEX9, ULBP3, EIF4A3, ERI2, ZER1, CHKB, MIR1322, MGAT5B, SULT4A1, GEMIN5, FAM220A, SMG9, UBXN8, CPNE7, ZNF367, CCDC28B, RFC4, SAP30L, VPS9D1,
MIR3192, RAD1, HYCC2, TCHP, MRPS31, ERGIC3, CENATAC, RPS6KA4, PLA2G6, GFER, PDCD2, RWDD4, TEPSIN, PCNA-AS1, CSDC2, MMP19, IFT81, KDM1B, AVPI1, TEKTIP1, TRAPPC1, CSTB, ORAI3, C21orf91, KLHL10,
TNFRSF10C, DYNLT4, PGM5P2, NOP9, SPATA20, QNG1, MAP4K1, RAMAC, SLC71A2, TRMT2B, DDX54, PHOSPHO2, TK1, MIR92B, DHTKD1, CCDC51, USP39, ZNF268, TUFM, TBC1D9B, VPS37D, MIR3189, IDNK, PLOD3, ZIK1,
TMEM101, NOC4L, RPL19P12, MPG, HMGCL, PTENP1, WDR25, LINC00475, DYNC2I1, AP1S3, MIR93, PDCD2L, ZDHHC3, MRPL43, BRCC3, TUBB2A, LINC00273, EFS, MIR3648-1, PEX3, CCDC9, TBC1D32, ANTKMT, ARMC2, HIP1R,
FAM43A, MIRLET7A1, KDM8, PIK3C2B, RPUSD3, HIGD2A, NADSYN1, PCOTH, MPHOSPH9, TMEM53, CCT6B, MMS22L, ZNF300, PABPC4L, CCDC107, SNORA36A, ERAL1, NPHP3, URGCP, GNPAT, SNORD105, ZNF552, RAVER1, QTRT1, ANKRD39,
ORMDL1, PRKAG1, ZNF583, KCTD7, BIRC5, PMS1, NAGA, NLN, KLHDC8B, WARS1, BLOC1S1, DRG2, CGGBP1, CHTF18, DNAJC27, AHRR, GPS1, AEBP1, PPM1M, EIF4EBP3, POLD3, LOC100507600, GIPC1, C2CD5, H2BC10,
TMEM117, G6PD, FUCA1, TIMELESS, ZNF823, POMZP3, BCDIN3D, ARHGEF3, SNORD35A, SPC24, CHLSN, IFTAP, ELAC2, NACAD, ZNF17, TCEAL3, SDHAF1, ZBTB20, LOC100288069, C2orf42, GSS, SLC25A16, VPS13C, DEPP1, LIMA1,
METRN, TAF6L, ACTR3B, ZNF354C, LINC00327, SGF29, SOCS1, ZNF213, RDH5, STC1, RTN4IP1, ZNF880, LCMT2, GALNS, ATRIP, ALG2, RPS16, FARSA, DNPEP, TMEM120B, TCEAL4, NLE1, CNPY2, CPNE2, TBXA2R,
DHX40, MAGEH1, MED29, LOC441242, ZNF630, BEX3, CEP19, ANGPT1, ACYP1, PIGY, HAUS1, PRR5-ARHGAP8, ALDH7A1, HMCES, CASKIN2, TOX2, RAD51B, SCLY, RAB3B, PRECSIT, ASF1B, TXNRD1, H2BC17, CWC15, DPH6,
EMC6, HSPA1L, ERCC1, PDXDC2P-NPIPB14P, FLAD1, SNORD8, EEF1A1, KIF26B, SDHD, PRRT2, PIH1D1, RAD51, LOC100128398, H4C16, ATP5F1D, RBM15B, ING3, SNORD22, CCPG1, TADA2A, RNF213, FBRS, RAB40B, ZNF419, RPS11,
KMT2D, PLP2, ZSWIM4, POLL, SNORA2C, DCTN3, WRAP73, USF2, SLC71A3P, MRPL16, MFSD2A, WNK3, PDAP1, ETHE1, RPL19, NHLRC1, MIR199A1, DENND2A, BRD3OS, USE1, FUNDC1, MPV17, RPAP1, HSPBP1, MIR3193,
PAQR7, ARL2-SNX15, DMAP1, CDK5, NR2F6, MAB21L1, SHKBP1, MMD, FAM193A, THADA, GBP1, EDF1, ZNF701, NECAB3, SRGAP2B, CGAS, TMTC2, GINS1, ARMH1, SYVN1, MIR4710, SLC25A6, SCML1, TYRO3, SIRT5,
DOCK11, NOL9, PARD3B, ZC3H6, MAPK3, NCAM2, NR1H3, ZNF714, RWDD2B, SLC38A6, AIMP2, NES, PPAN, RPAIN, HELLS, MRPS15, SLC35D4, PARP9, ALKBH4, DARS2, RPL39L, SHISA4, RBM22, H2AC17, CDCA7,
RIT1, SLC16A2, MIRLET7F1, KCTD17, DNPH1, TOR4A, ZNF433, MED18, SENP2, BLOC1S3, ZNF408, TCTN1, MRPS14, STK36, PCCB, ZNF169, AGAP11, DPH2, ZNF432, QRSL1, VAMP1, EMILIN1, RAB15, GPATCH3, SFI1,
ALG10B, PIGW, IARS2, RAD23A, PRSS42P, GYS1, PICK1, NDUFB3, STEAP1B, UBL7, SNORD77, TAF4B, TUBG2, TMEM134, SDCBP2, RIC8A, MC1R, ACTR5, FSAF1, POM121, MYDGF, SNAI2, RBM5-AS1, RAB5IF, ARL3,
MCCC2, TCOF1, TOP3A, TMEM161A, SLC35E4, SUOX, CALCOCO2, COPS3, DNLZ, GALR2, MIR4658, PHC1, THNSL1, C1RL, SNORD55, BTD, VKORC1L1, ASH2L, CAMTA2, MRPL58, PLRG1, IRAK1BP1, UBE2D4, RTL10, TNFRSF12A,
GIT1, POU6F1, ALKBH2, MAGOH, ZNF487, DUS2, PHETA2, AP5S1, PCBP1, CD248, TCP11L1, NENF, CCN2, TMEM14B, MSH2, CDKAL1, RHBDD2, WASH2P, MRPL53, FAM216A, BBS9, CTSZ, AGBL3, HACE1, ZNF546,
RECQL, NOP56, PXMP4, MLYCD, POP7, PET100, AMER1, SNORD26, MARCKSL1, SF3A3, TUBA1B, LRSAM1, NRSN2, MAPK7, L2HGDH, INO80B-WBP1, PLEKHA4, SEPTIN7P2, CLPTM1L, SNORD100, EPM2A, MIR199A2, ACYP2, DNAI7, UQCC3,
TRNT1, ITFG2, MBOAT1, PASK, FKTN, ERAP2, NUDT19, BOLA1, PPP1R7, RBMXL3, DACT3, SLIRP, POLE4, SURF1, KRABD3, TTC13, SUGT1, DTD1, PGBD3, CCDC25, LIAS, GPKOW, NOL12, BTF3L4, VIPAS39,
ADAM15, ANAPC1, CARD8-AS1, KBTBD7, COQ6, ENSA, PCIF1, MRGBP, RNF41, DNALI1, IFNAR2, FZD2, HSPB1, LRWD1, SLC25A5-AS1, SPIN4, PPAN-P2RY11, TDP2, NBR2, LRP3, PTMS, IFRD2, OAF, MARS1, DNAJB2,
COG1, SNORD4B, GABARAPL2, DDX28, STYXL1, ZNF624, MFSD12, BRICD5, NOP10, LOC727710, TCIRG1, CCDC137, METTL25, LOC729603, NEO1, SNAPC5, BRIX1, CHUK, RRP7BP, HYPK, FHDC1, APBA3, VPS25, GRN, NAA80,
ABHD6, C1RL-AS1, NFATC2IP, FIBIN, TOR2A, ADAMTS13, SFXN4, ACOT13, SNORD1C, RBM48, ATAD3A, ENTPD5, BRSK1, C3orf18, LOC440434, NXNL2, FOS, TMSB15A, ZNF772, P3H3, LOC100499484, FBXO9, ZNF426, IRX3, TFIP11,
HMGB1, LZTR1, SLC44A2, ENTPD3-AS1, MIR1915HG, MAGI2-AS3, RNF215, H2BC5, B3GAT3, MIR1234, HNRNPH2, JAGN1, FRS3, ERCC2, TESK1, CNTNAP3B, ATP5MK, FEZ1, NUDT1, SPATA2L, CDCA2, B4GALT3, LIPA, COA4, KRTCAP2,
BLOC1S5-TXNDC5, MIR4254, RPS6, LOC81691, LOC554206, MIR25, ANKAR, CCS, MRPL27, E2F1, RPA2, SPIN2B, MIR4667, ZNF671, MIR663A, SUMF1, PSMG3, ZNF182, MSX2, RXYLT1, ZNF189, TATDN3, C2CD3, SNORD32A, TRMT112,
COMMD3, GPAM, PKD1, STMN3, KCND1, IER3, PGLS, PCYOX1L, ISCA2, CCZ1, ADCK1, ARRDC4, FAM3A, RHOD, LOC439994, RGS2, DROSHA, PLEKHH3, ERLIN2, TXNDC16, GOT1, GNS, SNORD83A, ZNF674, MYH7B,
AARS2, CDPF1, TVP23B, PEX16, TSACC, LOC645513, NKAP, KIF7, KCNJ14, CCDC61, PGBD2, ZNF33A, ACBD5, GPAA1, FXYD5, MIR708, OLMALINC, SNORA71C, ZNF837, TVP23C, TMEM164, CLMB, HINT2, FAM50B, ALKBH6,
MPC1, ZNF621, HEXIM2, ALG14, WDR19, ZNF205, PEX10, OSBPL1A, MDP1, TIMM10B, SAMD9, PYROXD2, CCDC89, DBI, TRAPPC11, CLN6, INPP5K, TRAPPC5, TMEM62, NEGR1, SCAND1, DHODH, LIMD2, PABIR2, CD63,
RNF26, GET3, SLC25A20, CAMTA1, TRAPPC2B, CBFA2T2, CZIB, RPLP2, CRELD2, TBCC, DCAF11, ADD2, ZMYND11, H3C6, NSL1, LOC100506178, RCOR3, TMEM138, RMND5A, LINC00460, ATP5PF, POU3F4, PIGK, SDSL, MIR4721,
ZNF619, PSMD13, TMEM256, DMAC1, LYSET, MIR4657, CPSF7, TXNDC12, TMEM14A, HELQ, SNORA81, CHSY3, SLC6A8, ZBTB42, RPL18, LYSMD4, TIMCC, PRXL2A, ZNF830, TRIM65, PPME1, DAP3, SVBP, SMIM11, MIR130B,
IL11, PARD6A, SNORA71E, MTOR, ZNF596, ATP13A1, KIT, H3C8, CDC25C, PFN4, ZNF224, IFI27L2, LIG1, LMF2, TSEN2, MSTO2P, ARPC1B, MAP2K7, ALDH6A1, PKN3, ZNF732, ZNF253, ZNF302, PRMT6, PPP6R2,
DDX51, ZNF18, CC2D2B, LINC01551, PRP4K, SEC23B, AARSD1, ZXDB, STX8, FANCA, SNAPC2, ZNF850, ASPHD1, ZNF266, OS9, COLEC12, C8orf33, CHKB-CPT1B, HES4, SMC6, GRIPAP1, VMA12, MIR1291, SCARNA27, FSTL3,
PA2G4P4, SYS1-DBNDD2, WASHC3, MIR639, H4C5, ID3, GPHRB, DPH1, HNRNPK, MTRF1, PYCR3, SNORD113-9, CSAD, HDAC8, GPRIN1, LOC100288123, BBS12, SNORA44, CCDC142, PRICKLE3, KAT14, WDCP, RPS20, MIR550B1, IFITM3,
FAM76A, MRPS7, SMIM26, ADGRB2, ARL2, AKAP7, BRCA2, ZNF566, WBP2, RNF135, METTL17, ATP6V1G2, ISY1-RAB43, NUDT15, CENPV, TRIM25, R3HDM4, IFT88, GPX1, USP27X, NUP214, ABHD8, FAM229B, ACSS3, LOC100652768,
TUBB2B, LOC100379224, ZNF227, IRAK2, CRYL1, ZNF471, ZNF514, MIR1256, DCAF4, SNORD38A, CTR9, SLC25A14, XYLB, ZNF223, NCAPD3, STBD1, GPM6B, ACY1, TPCN1, CCAR2, PSMB6, PDHB, VPS41, PITPNM2, H1-0,
TOR1A, UFSP2, SWSAP1, MRS2, ZNF594, GOSR1, ACER3, LOC642236, AACS, BEND7, CCDC32, TMEM97, HINFP, IFITM2, ZNF239, ZNF528, ZNF341, H2AC12, NKX6-1, CWF19L2, LOC284865, COPE, SFR1, NDN, MEN1,
PECR, CHCHD2, CASTOR3P, NSMCE2, DCLRE1B, CXCL12, ESRRA, CCDC167, NUP107, PWP1, RNF32-DT, MCM3AP, PARS2, ZNF347, HMOX2, TSEN54, SAMD11, NAT9, DYNLT2, LOC100507250, ZNF81, AGTRAP, APEH, MIR365A, CCT6A3P,
ZNF274, CDK20, LOC100505622, NSUN6, ATP1A1-AS1, DBNDD1, RMI2, MDH1, H4C8, MPND, MRPL4, ALDH3A2, APEX1, STRIP2, LOC100505658, SPRYD4, FGFBP3, PLXNB3, CCDC120, USP5, FKBP9, PKN1, EFCAB11, BRMS1L, TOM1L1,
RPS2, ISG20, ATF6B, ADPRS, ZNF829, AIMP1, LGALS3BP, STAG3, UQCR10, NRIP3, OXA1L, PROSER3, GDF11, HDAC5, CALCOCO1, CEP131, ZNF10, TAF6, TCAIM, PREB, CAPN1, NIF3L1, ETFB, NEU3, FBXL2,
H2AX, S100PBP, IRGQ, NUBP1, CUEDC2, MRPL38, ZNF793, RPL9, ZNF761, CYBC1, GXYLT2, CEP57, SNORA69, ZC3HC1, EEPD1, MIR155, NOC3L, LRRK1, TSGA10, CTPS2, MIR1915, LOC730101, ELF2, NTHL1, P4HB,
MIR1307, KCTD4, ZNF221, BLOC1S1-RDH5, TICAM1, SCARNA15, XTBD1, TAF5, TBCK, TPMT, HEATR6, PSME2, NCAPH2, RETSAT, AARS1, FAM222B, SEPSECS, MIR18A, CDK4, TMEM192, ZNF547, PIGS, SNORD49A, MRM3, TRIM61,
SARS2, PCLAF, EMG1, PAICS, ZNF816, EGR1, NBR1, GCAT, LAS1L, ZNF20, EOLA1, RGS19, MDH2, MIR17, YARS1, SUPT7L, RAD9A, RPS6KB2, ZNF614, RAB5B, NUDT16, TUBB4B, MAB21L2, SNHG11, FUOM,
MIR4683, PDPN, YIPF2, MYBL2, H2AJ, RACK1, SPAG5-AS1, DBF4B, GET1, ZNF138, MIGA2, SRY, RUNX2, KRT10, LOC150776, B9D2, ECI1, TOMM7, SV2A, TPGS1, PBX2, COASY, MIR22, ATP6V0A2, STPG1,
PCOLCE, RARG, DND1, GAPDH, TNFAIP2, DDB2, FRA10AC1, ARRB1, ANKRD30BL, ALAS1, LSM3, NAGLU, LOC100132891, CSTF2, ZNF37A, PNPLA6, UTP15, RPS26, RUSC1-AS1, H2AC15, SNORD110, RNU6ATAC, KCTD11, SLC2A6, POMT2,
MAN1B1, SLC25A5, RAB40C, MIR4519, KLHL36, FAM218A, PAXX, DHPS, ATG10, NARF, PGP, PKDCC, PIGF, RNASE4, MIR135B, WDR91, ADA, ACOT8, COX15, ZNF669, GAS5, UPF3B, MIR3143, SCNM1, TUBGCP5,
PPIL3, UBB, ZNF142, PAXBP1-AS1, GSTP1, SGO1, POLRMT, YPEL3, POLE3, LACTB, DNAJC14, VCF2, ZNF215, AP4B1, TTC12, ZSCAN29, GLI4, DHRS4-AS1, PPIE, ACSF2, YIF1B, SCARNA9, MND1, POLA2, PRMT3,
BRAT1, ABHD14A-ACY1, PAF1, OSTM1, LGALS1, ABTB1, GALT, MRPL11, ACSS2, ZNF283, SCARNA17, BRME1, SPAG5, MRNIP, NUDT16L1, ARHGAP11B, TMEM35B, PMS2P1, SLC66A1, SNORD93, RNF103-CHMP3, PPCS, CORO1A, OSGEPL1, DHRS11,
POLR3A, TIMM10, CDO1, ALDH16A1, CEP104, SLC35H1, SVIP, SNORA26, ARHGAP1, SLC12A6, TTC27, ABRAXAS1, C5orf52, GNG3, THBD, SNX21, DHFR, NOC2L, ELMOD3, RFC2, INO80E, TMEM128, H4C9, SNORD73A, ASF1A,
AGA, TTPAL, PHPT1, PPIL2, BAP1, MRPL21, DYM, ECE2, EEF1AKMT1, RRN3P3, MIR4716, ZWINT, ARF5, PRR19, ZNF70, GTF3C1, SPACA5, DMAC2, TRMT5, IKBKE, APOBEC3B, RNF181, FKBP10, ZNG1C, SERP2,
TMEM200B, MAPDA, PPP1R21, HEXB, MIR1278, TMEM14C, STARD5, DTX3, TMEM106A, FLJ30679, SERINC4, LIMK1, SGTA, FDX2, MED23, ASCC1, SNORD82, KCNE4, LOC257396, HRCT1, UBR7, TTI2, TMSB10, TSFM, AP2M1,
LARS2, MZF1, UBE2D3, MYO1C, DXO, ZC3H10, JUN, NT5C, CCDC15, DDX27, HAUS5, DGCR6L, PRAF2, SNORD72, GIN1, TMEM234, PIGX, MIR658, KRT18, MBD4, ZNF564, HES1, CROT, ZNF610, TAF8,
YY1AP1, TRIM68, TMEM126B, SCRN2, TUBE1, RCCD1, SCYL1, ZNF778, SUGT1P1, APOBEC3C, ZNF576, TFPT, ABHD11, MRPS26, RMI1, MIDN, ZNF786, CCNF, ABCC10, MAP1A, MRPS11, DUT, BBOF1, PACC1, BAG1,
MAMLD1, TRAPPC2L, SNORD104, TRIM21, MRPL10, LTO1, MEGF8, SLC39A1, MIR4467, GDF15, NEK3, TSPAN6, PSMD5, IGSF8, ASL, POLR2A, IL6, WDR13, ACAD8, SYDE2, PMF1-BGLAP, UNC50, TEX261, ZKSCAN7, SNORD101,
L3HYPDH, ADAMTS7, ATP5IF1, LYSMD1, SNORA17A, AMACR, IER2, ODAD4, EIF2D, EDEM3, SPAG16, SNHG6, BECN1, HDDC3, C1orf54, MYLK-AS1, EIF3I, ZNF721, DCAF15, VASH1, LIN52, CTU2, PAAF1, STX4, GMPPA,
SNORA64, ROGDI, BLMH, GANAB, JUP, CCDC180, DPCD, NGDN, ZNF486, WIPF2, PHOSPHO2-KLHL23, LOH12CR2, BSCL2, TMEM72-AS1, QPCTL, PRDX1, KLHL12, TWNK, RNASEK-C17orf49, UBL5, ZNF584, ETF1, UBR4, MIER3, NEK2,
SNORA17B, LINC00685, HIBADH, IQCC, POLR2K, GMEB1, AAAS, PSMC4, CHAC1, DZIP3, CORO1B, LOC100505549, SMIM15, WFDC3, B4GALT7, CNTF, ABHD18, ARHGEF39, PDCL3, RASGRF2, ZFP90, C10orf88, PEX11B, LOC646471, AMN1,
CST3, RPL22L1, TMEM156, HPS1, C1orf74, LOC652276, PMS2P3, LRRC49, KIF3A, HSPA8, RMND5B, OSGEP, SPHK2, ZNF280B, BORCS8, ZMYND12, DGKE, AP4E1, CCDC122, SNORD138, SAP130, TMED1, PTHLH, SNF8, TSLIG2,
MLST8, RILPL1, PHB1, TMEFF1, UNC13B, MIR4449, PCBD2, MIEN1, RSPRY1, KIAA0930, MON1A, KIF5A, PMVK, MCM8, IMMP2L, MIR186, ISG15, LOC100507462, ATG16L2, TRNAU1AP, ACACA, MIR4722, PRPSAP2, IFT122, RTTN,
ZNF814, CLBA1, KLHL27, TSSK4, THAP10, LRRC32, PRORSD1P, HSPBAP1, SNORA33, SNORD45B, PCK2, HABP4, POLR2H, PCGF1, CLSPN, PRELID3A, LOC730668, SANBR, HMOX1, KDM4D, DGKQ, SNORD95, NARS2, FPGT-TNNI3K, ADI1,
NR2C2AP, PABPN1, CTH, TSLIG3C, GRAMD4, LINC00339, ZNF271P, PYCR2, CRELD1, MTX1, DPP3, CPT2, ELP1, POU2F2, ST3GAL6, ARID3A, NDUFAF1, S100A6, GDPGP1, ATG2A, SAT2, EBP, CCDC174, HDAC3, MSANTD3-TMEFF1,
BMS1, PFDN2, CAPG, MTERF2, GK, SETD3, FAM161B, RNF123, H2BC9, CYB5R1, DDX20, TBC1D7, BLOC1S5, LOC153684, TYMSOS, MED25, SS18L1, SLC25A39, LOC729506, H2BC20P, RALGAPA1, FKBP1AP1, LAMTOR4, MIR92A1, VRK3,
CTBS, PITPNM1, PPDPF, MGLL, RBM41, ZNF75A, ZGRF1, CIP2A, XRCC4, NEIL2, TIPE1, UGGT2, ECT2, FLVCR2, MIR4727, SPG21, RFXANK, XRCC1, PODNL1, SLC25A30, PARP6, FAM241A, ATP5F1A, CES2, GPRASP3,
TRAIP, UTP14A, SOD2, RAD51C, DHX37, LOC728392, ZFP30, TROAP, GLE1, SPAST, EAF1, DUSP18, CREB3L4, RAMP1, ARHGDIA, SLC43A3, HERC2, CCDC102A, ING1, GPER1, NDUFAF7, TTC31, MIR4322, BABAM1, ATXN7L3,
MYD88, DUS1L, EIF4ENIF1, ZNF100, ERCC4, ADAT2, FST, HACD1, URM1, GOLT1B, SNORA46, TUBB1, IKBKG, SLC38A12, FAM89B, SNORD29, LETMD1, TMEM177, TMEM63A, WDPCP, CDC6, PSMG1, TPT1, FIRRM, EXOSC9,
RPL12, CLCN5, ZNF211, GBA1, COMMD4, SAC3D1, DNAL4, ZFP3, TOB2P1, TMEM216, MLLT6, CHMP6, TIGD7, TUSC1, SRPX2, PRPF4, AUP1, AMDHD2, NDUFV1, TIMM44, HRAS, RNASEK, ETFRF1, RPL23AP7, BCKDK,
ZSCAN23, ZBTB8A, COA5, ZNF416, NOTCH3, SLC2A8, MYL12B, DDAH2, PDPR, CENPS-CORT, NUDCD2, ASPHD2, MINDY4, TMEM256-PLSCR3, LINC00526, RPUSD2, MSH3, GFOD3P, ZNF225, PCYOX1, FBXL12, MBOAT7, SNORA31, TTC16, NFU1,
GNAS, CACTIN, IMPACT, ATAD5, ZFAND4, MIR424, FTH1, CFAP36, CRTC1, SIRT6, LOC100289561

Gene set: H3K79me2_astrocyte_hg19_1
